Organism: Homo sapiens
Source: Harmonizome dataset GeneRIF Biological Term Annotations
Set type: biological term
Association: gene-biological term associations from literature-supported statements describing functions of genes
Measurement: association by literature curation

Genes (31):
- ADIPOQ (adiponectin, C1Q and collagen domain containing)
- ADM (adrenomedullin)
- ALB (albumin)
- AVP (arginine vasopressin)
- CALCA (calcitonin related polypeptide alpha)
- CD40LG (CD40 ligand)
- CRP (C-reactive protein)
- EYA1 (EYA transcriptional coactivator and phosphatase 1)
- FABP3 (fatty acid binding protein 3)
- GP6 (glycoprotein VI platelet)
- GSR (glutathione-disulfide reductase)
- GSTM1 (glutathione S-transferase mu 1)
- GSTT1 (glutathione S-transferase theta 1)
- HBB (hemoglobin subunit beta)
- HMGB1 (high mobility group box 1)
- HMOX1 (heme oxygenase 1)
- HSPB7 (heat shock protein family B (small) member 7)
- MPO (myeloperoxidase)
- NPPB (natriuretic peptide B)
- PAPPA (pappalysin 1)
- PGF (placental growth factor)
- PTX3 (pentraxin 3)
- S100A8 (S100 calcium binding protein A8)
- S100A9 (S100 calcium binding protein A9)
- SERPINE1 (serpin family E member 1)
- TLR4 (toll like receptor 4)
- TNC (tenascin C)
- TNNT2 (troponin T2, cardiac type)
- TSC1 (TSC complex subunit 1)
- TSC2 (TSC complex subunit 2)
- VEGFA (vascular endothelial growth factor A)

Set: chest
